GO term: ceramide catabolic process
Species: Dictyostelium discoideum
Database: Gene Ontology annotations
Description: The chemical reactions and pathways resulting in the breakdown of ceramides, any N-acetylated sphingoid.
Identifier: GO:0046514
Synonyms: ceramide breakdown; ceramide catabolism; ceramide degradation
Parent terms: is a ceramide metabolic process; is a sphingolipid catabolic process
Aspect: biological process
Evidence codes: IBA biological aspect of ancestor; IEA electronic annotation

Genes annotated directly (2):
- dcd2A (acid ceramidase): involved in, IEA; IBA
- dcd2B (neutral/alkaline nonlysosomal ceramidase family protein): involved in, IEA; IBA
